otolith morphogenesis
Bos taurus, Gene Ontology annotations

The process in which the anatomical structures of an otolith are generated and organized.

Identifier: GO:0032474
Parent terms: is a embryonic morphogenesis; part of inner ear morphogenesis; part of otolith development
Child terms with annotated genes: otolith formation (2)
Aspect: biological process
Evidence codes: IEA electronic annotation

Genes annotated directly (2):
- LRIG1 (leucine rich repeats and immunoglobulin like domains 1): involved in, IEA
- LRIG3 (leucine rich repeats and immunoglobulin like domains 3): involved in, IEA

Further genes annotated to more specific terms (2):
- SLC44A4 (solute carrier family 44 member 4)
- OTOP1 (otopetrin 1)
